GO term: microtubule anchoring
Species: Canis lupus familiaris
Database: Gene Ontology annotations
Description: Any process in which a microtubule is maintained in a specific location in a cell.
Identifier: GO:0034453
Parent terms: is a microtubule cytoskeleton organization
Child terms with annotated genes: microtubule anchoring at microtubule organizing center (9)
Aspect: biological process
Evidence codes: IEA electronic annotation

Genes annotated directly: involved in, IEA (8):
CAMSAP3, CCDC187, CEP20, CEP350, CEP43, DAG1, PCM1, PEX14

Further genes annotated to more specific terms (8):
- BICD1 (BICD cargo adaptor 1)
- BICD2 (BICD cargo adaptor 2)
- CCDC68 (coiled-coil domain containing 68)
- CEP19 (centrosomal protein 19)
- DCTN1 (dynactin subunit 1)
- MAP1S (microtubule associated protein 1S)
- NIN (ninein)
- NINL (ninein like)
